microRNA set: DNA Repair
Species: Homo sapiens
Database: miEAA, miRPathDB Reactome mature

microRNAs (30):
- hsa-let-7e-3p
- hsa-miR-100-5p
- hsa-miR-1276
- hsa-miR-1293
- hsa-miR-146a-3p
- hsa-miR-192-5p
- hsa-miR-193b-3p
- hsa-miR-215-5p
- hsa-miR-24-3p
- hsa-miR-2909
- hsa-miR-31-5p
- hsa-miR-3144-3p
- hsa-miR-324-5p
- hsa-miR-34a-5p
- hsa-miR-3940-5p
- hsa-miR-4321
- hsa-miR-4483
- hsa-miR-4507
- hsa-miR-4536-3p
- hsa-miR-4664-3p
- hsa-miR-4766-5p
- hsa-miR-544b
- hsa-miR-5693
- hsa-miR-615-3p
- hsa-miR-652-3p
- hsa-miR-6802-5p
- hsa-miR-6822-3p
- hsa-miR-6839-3p
- hsa-miR-760
- hsa-miR-8057
